Organism: Homo sapiens
Source: miEAA, miRPathDB WikiPathways mature

microRNAs (2):
- hsa-miR-3074-5p
- hsa-miR-512-5p

microRNA set: Farnesoid X Receptor Pathway
